# lymphocyte, allen brain

Organism: Homo sapiens
Source: Human Reference Atlas ASCT+B tables
Organ: allen brain

Gene markers (1):
- SKAP1 (src kinase associated phosphoprotein 1)
